# transition metal ion homeostasis (GO:0055076)

Organism: Danio rerio
Source: FishEnrichr library GO Biological Process 2018
Set type: genes annotated to a Gene Ontology biological process

Genes (12):
- glrx3 (glutaredoxin 3)
- bdh2 (3-hydroxybutyrate dehydrogenase 2)
- hamp (hepcidin antimicrobial peptide)
- commd1 (copper metabolism domain containing 1)
- atp2c1 (ATPase secretory pathway Ca2+ transporting 1)
- slc39a7 (solute carrier family 39 member 7)
- fbxl5 (F-box and leucine rich repeat protein 5)
- hmox2a (heme oxygenase 2a)
- slc30a10 (solute carrier family 30 member 10)
- slc39a14 (solute carrier family 39 member 14)
- hmox1a (heme oxygenase 1a)
- hmox2b (heme oxygenase 2b)
